Organism: Rattus norvegicus
Source: miEAA, miRWalk GO mature

microRNAs (19):
rno-let-7a-5p, rno-miR-1-3p, rno-miR-124-3p, rno-miR-132-3p, rno-miR-145-5p, rno-miR-182, rno-miR-18a-5p, rno-miR-24-3p, rno-miR-27a-3p, rno-miR-27b-3p, rno-miR-30a-5p, rno-miR-30b-5p, rno-miR-30c-5p, rno-miR-30d-5p, rno-miR-30e-5p, rno-miR-31a-5p, rno-miR-34a-5p, rno-miR-499-5p, rno-miR-96-5p

microRNA set: GO0006355 regulation of transcription dna dependent
